# Generalized Seizures

Organism: Homo sapiens
Source: Harmonizome dataset DisGeNET Gene-Disease Associations
Set type: disease
Association: gene-disease associations curated from genetic association studies
Measurement: genetic association by data aggregation from genome-wide association and other genetic association studies

Seizures of with initial involvement of both cerebral hemispheres. (Human Phenotype Ontology, HP_0002197)

Genes (209):
CHRNA3, EZR, CHRNA4, PIGM, PDYN, FERRY3, DRD1, PTGS2, NPY, CRBN, CHRNB4, GTF2E2, HCN4, LETM1, CHRNA7, LEP, GRIK1, FGFR3, PLCB1, ANO10, PRSS12, RBFOX1, CHAT, CLCN1, TUSC3,
EFHC1, MAP2K7, TGFB1, FRRS1L, GNB3, INS, SLC8A1, OXT, POLG, IL1B, DRD3, HTR1B, EDC3, SARS1, FBXO31, HCN2, GAMT, AGT, NOS2, ADCYAP1, EPHB2, XK, OPRM1, KCNB1, SLC16A1,
SYNJ1, SSTR2, SYN2, CMA1, APOE, WASHC4, NFE2L2, CHRM1, MT3, ACHE, FTL, ALPL, CNTN2, RAB27A, PIGC, KCNQ2, GABRA5, TBCD, TRAPPC9, SACM1L, BCHE, ALAD, ATP7A, TNIK, CC2D1A,
ATXN10, TSC2, HNMT, NOS1, HTR1A, ATP1A1, DCPS, CNR1, ZC3H14, OR2AG1, ENG, GABRB3, PGAP1, KCNA2, CTNND2, B3GALNT2, FOXG1, CAT, RPS19, ADRA1B, ABAT, PLPPR1, RELN, ADRA2B, IL6,
NRP2, GTF2H5, SLC12A5, ADORA2A, RSRC1, PKD1, APEX1, REST, MTOR, NDST1, NUCLEOLIN, SOX10, PRKCD, SLC45A1, CLU, NGF, LINS1, TBC1D9, ACP1, SAMD12, PLAA, CDKL5, HCN1, UGT2B7, GRIK2,
IL17A, IDH2, MAPK1, PPP3CA, CHRNA5, GHRL, ADGRG1, FMN2, ST3GAL3, SIGMAR1, KDM5B, PAM, MECP2, MCAT, CNTNAP2, SLC17A7, SLC8A3, SCN1A, ACAT1, CNNM2, PVALB, FOS, IFNB1, SLC9A6, GAD2,
PSEN1, AIMP1, WARS2, SCN8A, ERCC2, IMPA1, MBOAT7, CHD2, SCARB2, ABCB1, FAAH, SLC30A1, TCF4, PNKP, OPRK1, OSTM1, MED25, PCDH19, MIB1, MPDZ, SLC1A1, TECR, HSPA1A, CCK, MPLKIP,
DRD2, FGF2, RNF113A, TRH, SOD2, SLC6A2, GABRG2, SST, CLIP1, TSC1, TK2, CYP11A1, PRRT2, POMC, SLC2A1, ERCC3, LGI1, MED23, NGFR, CYP3A4, CRADD, SLC6A1, MCTS1, DYRK1A, BDNF,
ABCC2, ASPA, METTL23, KCNJ11, LMAN2L, CRH, MAN1B1, CACNA1A, NSUN2

Link: https://www.disgenet.org/browser/0/1/0/C0234533
